Organism: Homo sapiens
Source: Enrichr library Rummagene kinases
Set type: gene sets mined from supplementary tables of open-access papers
Resource: https://rummagene.com/

Genes (36):
CTLA4 EGFR CYP2C18 EP300 EPAS1 EPCAM DAXX EPHA2 DNMT3A CSF1R CYLD EPHA5 CYP2D6 CYP2C9 DUSP2 CYP2A6 CYP19A1 DHFR2 CUL3 DICER1 CUX1 CYP3A5 DHFR CXCR4 CTNNB1
CYP2D7 CYP2A13 CLEC2D CYP2B6 EML4 CYP2A7 DENND1A DPYD CYP2C19 CREBBP DDR2

Gene set: PMC7350596-12864 2020 6848 MOESM1 ESM.docx-0-CHEK2 CHEK2
Study: PMC7350596
